100 upregulated genes in Trophectoderm (GSE66507)
Homo sapiens, Enrichr library Enrichr Users Contributed Lists 2020

Study: GSE66507
Set type: gene lists contributed by users
Resource: https://maayanlab.cloud/Enrichr

Genes (95):
GABPA, P2RY6, NAXE, GATA2, SKAP2, SLC28A3, GNPAT, SWI5, ATP6V1C2, MYOF, NID1, ADTRP, ENPEP, TEAD1, GREB1L, SQLE, DPF3, GRHL2, RAB31, VGLL1, GATA3, DBNDD2, SLC7A8, SLC7A5, STAG3,
ABCG2, ATP6V0A4, PPME1, SLC38A1, TACSTD2, SGPP1, BSCL2, PRSS8, LRP2, HERPUD1, BRCC3, CCKBR, EFNA1, ATF1, MED10, PTS, TIPIN, MPZL1, ANXA8L1, S100A6, SRPRA, MSX2, CNPPD1, MPP1, ANXA8,
AHNAK, ZFAND2A, CA12, HAPLN1, SIL1, PIGF, COG3, ATG101, KRT19, ITGB1BP1, MTFR2, KAT14, DAB2, UBE2J1, SLC7A4, POLR3H, SH3BGRL2, ANKMY2, NR2F2, ODAM, PTN, ZNF143, TCF7L2, NOL10, YRDC,
FOLR1, SLC34A2, ADK, CCDC86, MYO6, NDFIP2, GOLT1B, PPT1, GLA, KBTBD4, SLC7A2, TMEM106C, SRXN1, USPL1, ADAM9, DNAJB12, TRIML1, SLC25A13, DHX38, TFAP2A
